Relations of Homo sapiens RBM10 in curated interaction databases, through Pathway Commons

RBM10 interacts with AATF (BioGRID) [PMID 31363146]; ACE2 (BioGRID) [PMID 36057605]; ADAR (BioGRID) [PMID 32433965]; ADARB1 (BioGRID) [PMID 32433965]; AGO2 (IntAct/BioGRID) [PMID 17932509]; AGO3 (IntAct) [PMID 19167051]; AGO4 (IntAct) [PMID 19167051]; AHSA1 (BioGRID) [PMID 26693507]; AKAP9 (BioGRID) [PMID 30217970]; AR (IntAct/BioGRID) [PMID 33640491, 35785414]; ARRB1 (IntAct/BioGRID) [PMID 17620599]; ARRB2 (IntAct/BioGRID) [PMID 17620599]; ASB12 (BioGRID) [PMID 24337577]; ATF1 (BioGRID) [PMID 29884807]; ATG16L1 (BioGRID) [PMID 30196744]; ATN1 (IntAct/BioGRID/HPRD) [PMID 16713569]; BAHD1 (IntAct/BioGRID) [PMID 32296183]; BAP1 (BioGRID) [PMID 35446349]; BEND7 (IntAct/BioGRID) [PMID 32296183]; BRD4 (BioGRID) [PMID 31239290, 35987950]; CASK (BioGRID) [PMID 30217970]; CBLL1 (IntAct/BioGRID) [PMID 26871637]; CCAR1 (IntAct/BioGRID) [PMID 22365833, 35271311]; CCNF (BioGRID) [PMID 36114006]; CDC5L (BioGRID) [PMID 29395067].
RBM10 interacts with CDCA5 (BioGRID) [PMID 31010829]; CDK7 (BioGRID) [PMID 36042349]; CELF1 (BioGRID) [PMID 29395067]; CEP70 (IntAct/BioGRID) [PMID 26871637, 32296183]; CFTR (IntAct) [PMID 36012204]; CHD3 (BioGRID) [PMID 28977666]; CHD4 (BioGRID) [PMID 28977666]; CIC (BioGRID) [PMID 29844126]; CIT (BioGRID) [PMID 31586073]; COPZ1 (BioGRID) [PMID 35271311]; CPSF6 (BioGRID) [PMID 35271311]; CPSF7 (IntAct/BioGRID) [PMID 26871637, 32296183]; CSNK2A1 (IntAct/BioGRID) [PMID 22113938]; CSNK2A2 (IntAct/BioGRID) [PMID 26496610]; CTBP1 (IntAct) [PMID 31041561]; CUL3 (IntAct/BioGRID) [PMID 21145461]; CUL7 (BioGRID) [PMID 24711643]; CYLD (BioGRID) [PMID 27591049]; DDRGK1 (BioGRID) [PMID 32807901]; DDX17 (IntAct/BioGRID) [PMID 26871637, 30217970, 32296183, 34133714]; DDX23 (BioGRID) [PMID 34079125]; DDX41 (IntAct) [PMID 25920683]; DDX5 (IntAct/BioGRID) [PMID 22365833]; DHX15 (IntAct/BioGRID) [PMID 22365833, 29021621]; DHX38 (IntAct/BioGRID) [PMID 22365833].
RBM10 interacts with DHX8 (BioGRID) [PMID 34079125]; DOK2 (IntAct/BioGRID) [PMID 31980649]; DOT1L (BioGRID) [PMID 35850772]; DTX2 (BioGRID) [PMID 35198878]; DYRK1A (BioGRID) [PMID 30773093]; E2F4 (BioGRID) [PMID 35253629]; EGFR (BioGRID) [PMID 18271526, 24797263, 28065597]; EIF3F (BioGRID) [PMID 31527668]; EIF4A3 (BioGRID) [PMID 23084401]; ELAVL1 (BioGRID) [PMID 29395067]; EMC2 (IntAct/BioGRID) [PMID 26496610]; ESR1 (BioGRID) [PMID 33731348]; ESR2 (IntAct) [PMID 21182203]; FAM124A (IntAct/BioGRID/HPRD) [PMID 16189514]; FBP1 (BioGRID) [PMID 32041737]; FBXO6 (BioGRID) [PMID 22268729]; FBXW11 (BioGRID) [PMID 25515538]; FBXW7 (BioGRID) [PMID 33658012]; FUS (BioGRID) [PMID 29884807]; FZR1 (BioGRID) [PMID 33306668]; GAN (BioGRID) [PMID 26460568]; GLDC (BioGRID) [PMID 34244482]; GPKOW (IntAct/BioGRID) [PMID 22365833]; GRB7 (BioGRID) [PMID 32360748]; GTSE1 (BioGRID) [PMID 30217970].
RBM10 interacts with H2BC3 (BioGRID) [PMID 27248496]; H3C1 (BioGRID) [PMID 26527279]; H3C10 (BioGRID) [PMID 26527279]; H3C11 (BioGRID) [PMID 26527279]; H3C12 (BioGRID) [PMID 26527279]; H3C2 (BioGRID) [PMID 26527279]; H3C3 (BioGRID) [PMID 26527279]; H3C4 (BioGRID) [PMID 26527279]; H3C6 (BioGRID) [PMID 26527279]; H3C7 (BioGRID) [PMID 26527279]; H3C8 (BioGRID) [PMID 26527279]; H4C1 (BioGRID) [PMID 27248496, 30804502]; H4C11 (BioGRID) [PMID 27248496, 30804502]; H4C12 (BioGRID) [PMID 27248496, 30804502]; H4C13 (BioGRID) [PMID 27248496, 30804502]; H4C14 (BioGRID) [PMID 27248496, 30804502]; H4C15 (BioGRID) [PMID 27248496, 30804502]; H4C16 (BioGRID) [PMID 27248496, 30804502]; H4C2 (BioGRID) [PMID 27248496, 30804502]; H4C3 (BioGRID) [PMID 27248496, 30804502]; H4C4 (BioGRID) [PMID 27248496, 30804502]; H4C5 (BioGRID) [PMID 27248496, 30804502]; H4C6 (BioGRID) [PMID 27248496, 30804502]; H4C8 (BioGRID) [PMID 27248496, 30804502]; H4C9 (BioGRID) [PMID 27248496, 30804502].
RBM10 interacts with HAPSTR1 (BioGRID) [PMID 35776542]; HNRNPA1 (BioGRID) [PMID 34079125]; HNRNPH2 (IntAct/BioGRID) [PMID 22365833]; HNRNPK (IntAct/BioGRID) [PMID 22365833]; HNRNPLL (BioGRID) [PMID 26871637]; HSPA5 (BioGRID) [PMID 36042349]; HUWE1 (IntAct/BioGRID) [PMID 26496610]; IFI16 (BioGRID) [PMID 31665637]; IK (IntAct/BioGRID) [PMID 22365833]; JUN (IntAct) [PMID 25609649]; KATNIP (IntAct) [PMID 26714646]; KHDRBS2 (IntAct/BioGRID) [PMID 26871637]; KIF14 (BioGRID) [PMID 31586073]; KLF1 (IntAct/BioGRID) [PMID 32296183]; LATS1 (BioGRID) [PMID 35941108]; LIN28A (IntAct) [PMID 34816099]; LMNA (BioGRID) [PMID 22412018]; LOXL2 (IntAct) [PMID 31911079]; MAGOH (BioGRID) [PMID 23084401]; MAPRE2 (BioGRID) [PMID 30217970]; MAPT (IntAct) [PMID 35063084]; MAU2 (BioGRID) [PMID 31010829]; MBD6 (IntAct/BioGRID) [PMID 32296183]; MCL1 (BioGRID) [PMID 31536960]; MDC1 (IntAct/BioGRID) [PMID 29656893].
RBM10 interacts with MDM2 (BioGRID) [PMID 31591476]; MEN1 (BioGRID) [PMID 35850772]; MEOX2 (BioGRID) [PMID 26871637]; MEX3C (IntAct) [PMID 22863774]; MIR106B (BioGRID) [PMID 28431233]; MIR107 (BioGRID) [PMID 28431233]; MIR128-1 (BioGRID) [PMID 28431233]; MIR21 (BioGRID) [PMID 28431233]; MIR214 (BioGRID) [PMID 28431233]; MIRLET7A1 (BioGRID) [PMID 28431233]; MIRLET7A3 (BioGRID) [PMID 28431233]; MIRLET7D (BioGRID) [PMID 28431233]; MIRLET7E (BioGRID) [PMID 28431233]; MIRLET7G (BioGRID) [PMID 28431233]; MIRLET7I (BioGRID) [PMID 28431233]; MMGT1 (IntAct/BioGRID) [PMID 26496610]; MOV10 (BioGRID) [PMID 22658674]; MTF1 (BioGRID) [PMID 28416769]; MYC (IntAct/BioGRID) [PMID 21150319, 36424410]; MYCN (BioGRID) [PMID 35013218]; MYO1C (IntAct/BioGRID) [PMID 26496610]; MYSM1 (BioGRID) [PMID 17707232]; NAA40 (BioGRID) [PMID 33916271]; NCBP2 (IntAct) [PMID 32960270]; NCBP3 (IntAct) [PMID 32960270].
RBM10 interacts with NDEL1 (BioGRID) [PMID 30217970]; NEK4 (IntAct/BioGRID) [PMID 25798074]; NIN (BioGRID) [PMID 30217970]; NIPBL (BioGRID) [PMID 31010829]; NOTCH1 (IntAct/BioGRID) [PMID 23022380]; NSD2 (BioGRID) [PMID 24923560]; NUPR1 (BioGRID) [PMID 32780723]; NXF1 (BioGRID) [PMID 22658674]; OBSL1 (BioGRID) [PMID 24711643]; ORC1 (BioGRID) [PMID 31160578]; PAGE4 (BioGRID) [PMID 32698014]; PAN2 (BioGRID) [PMID 23398456]; PARD6B (IntAct/BioGRID) [PMID 26496610]; PATZ1 (IntAct/BioGRID) [PMID 32296183]; PCBP1 (BioGRID) [PMID 30217970]; PDE6B (BioGRID) [PMID 33961781]; PDS5A (BioGRID) [PMID 31010829]; PDS5B (BioGRID) [PMID 31010829]; PEBP1 (BioGRID) [PMID 31536960]; PHB1 (BioGRID) [PMID 27025967]; PHLPP1 (BioGRID) [PMID 33397691]; PLEKHA4 (BioGRID) [PMID 31091453]; PLK4 (IntAct/BioGRID) [PMID 24981860]; PRC1 (BioGRID) [PMID 30217970]; PRCC (IntAct/BioGRID) [PMID 22365833].
RBM10 interacts with PRDM14 (IntAct/BioGRID) [PMID 26871637, 32296183]; PRKN (BioGRID) [PMID 35987950]; PRMT1 (BioGRID) [PMID 34728620]; PRPF19 (IntAct/BioGRID) [PMID 22365833, 29395067]; PRR20A (BioGRID) [PMID 26871637]; PRR20B (BioGRID) [PMID 26871637]; PRR20C (BioGRID) [PMID 26871637]; PRR20D (BioGRID) [PMID 26871637]; PRR20E (IntAct/BioGRID) [PMID 26871637]; PRR5 (IntAct) [PMID 17461779]; PTBP1 (IntAct/BioGRID) [PMID 22365833, 26871637, 34133714]; PTBP2 (IntAct/BioGRID/HPRD) [PMID 16189514, 22365833, 26871637, 34133714]; RAD18 (BioGRID) [PMID 31076518]; RBM12 (BioGRID) [PMID 34133714]; RBM12B (BioGRID) [PMID 26871637, 32296183, 34133714]; RBM14 (BioGRID) [PMID 30217970]; RBM17 (IntAct/BioGRID) [PMID 28514442]; RBM39 (BioGRID) [PMID 28302793]; RBM4 (IntAct/BioGRID) [PMID 22365833]; RBM7 (BioGRID) [PMID 34133714]; RBMY1F (IntAct/BioGRID) [PMID 26871637]; RBMY1J (IntAct/BioGRID) [PMID 26871637]; RC3H1 (BioGRID) [PMID 30209976]; RC3H2 (BioGRID) [PMID 30209976]; RIN1 (IntAct/BioGRID) [PMID 31980649].
RBM10 interacts with RIN3 (IntAct/BioGRID) [PMID 32552912]; RNF43 (BioGRID) [PMID 34702444]; RPA1 (BioGRID) [PMID 24332808]; RPA2 (BioGRID) [PMID 24332808]; RPA3 (BioGRID) [PMID 24332808]; RPS3 (BioGRID) [PMID 33961781]; SCARNA22 (BioGRID) [PMID 22751105]; SF1 (IntAct/BioGRID) [PMID 22365833]; SF3A1 (IntAct/BioGRID) [PMID 22365833]; SF3A2 (IntAct/BioGRID) [PMID 17332742]; SF3B1 (BioGRID) [PMID 35271311]; SF3B2 (BioGRID) [PMID 30217970]; SF3B4 (IntAct/BioGRID) [PMID 22365833, 26871637, 32296183]; SHMT2 (BioGRID) [PMID 22658674]; SIRT6 (BioGRID) [PMID 34244565]; SLAIN1 (BioGRID) [PMID 30217970]; SLFN11 (BioGRID) [PMID 33536335]; SMC1A (BioGRID) [PMID 31010829]; SMC3 (BioGRID) [PMID 31010829]; SMG7 (BioGRID) [PMID 29395067]; SMURF1 (BioGRID) [PMID 23184937]; SNAI1 (BioGRID) [PMID 29331416]; SNRNP40 (BioGRID) [PMID 37689310]; SNRNP70 (BioGRID) [PMID 29802200]; SNRPA (BioGRID) [PMID 34133714].
RBM10 interacts with SNRPC (IntAct/BioGRID) [PMID 22365833]; SNU13 (IntAct/BioGRID/HPRD) [PMID 16169070]; SNW1 (IntAct/BioGRID) [PMID 20467437]; SNX27 (BioGRID) [PMID 34315543]; SP7 (IntAct/BioGRID) [PMID 35140242]; SREK1 (BioGRID/HPRD) [PMID 14559993]; SRSF6 (IntAct/BioGRID) [PMID 22365833]; SSRP1 (BioGRID) [PMID 35271311]; STAG2 (BioGRID) [PMID 31010829]; SUGP1 (IntAct/BioGRID) [PMID 22365833]; SYNCRIP (IntAct/BioGRID) [PMID 26496610]; TAF1 (BIND) [PMID 12808131]; TAF15 (BioGRID) [PMID 29884807]; TARDBP (IntAct) [PMID 32814053]; TBC1D22B (IntAct/BioGRID) [PMID 25416956]; TEPSIN (IntAct/BioGRID) [PMID 26496610]; THAP1 (IntAct/BioGRID) [PMID 26871637, 32296183]; TIPARP (BioGRID) [PMID 35439318]; TLE5 (IntAct/BioGRID) [PMID 25416956]; TOP1 (BioGRID) [PMID 35271311]; TP53 (BioGRID) [PMID 31591476, 32807901]; TP53BP1 (IntAct/BioGRID) [PMID 29656893]; TRIM37 (BioGRID) [PMID 32908313]; TRIM67 (BioGRID) [PMID 36215168]; TXN (IntAct) [PMID 34237247].
RBM10 interacts with TXNIP (BioGRID) [PMID 31669268]; U2AF1 (IntAct/BioGRID) [PMID 22365833]; U2AF2 (IntAct/BioGRID) [PMID 22365833, 35271311]; U2SURP (IntAct/BioGRID) [PMID 22365833]; UBE2M (BioGRID) [PMID 28581483]; UBE2O (BioGRID) [PMID 36273042]; UBQLN2 (BioGRID) [PMID 30442662]; UBQLN4 (IntAct/BioGRID/HPRD) [PMID 16713569]; UFL1 (BioGRID) [PMID 32807901]; USP10 (BioGRID) [PMID 32382008]; VIRMA (BioGRID) [PMID 29507755]; WAPL (BioGRID) [PMID 31010829]; WDR76 (BioGRID) [PMID 27248496]; WDR82 (BioGRID) [PMID 20516061]; WWP2 (BioGRID) [PMID 31048545]; XRCC3 (IntAct/BioGRID) [PMID 26496610]; XRCC6 (BioGRID) [PMID 30585729]; YAP1 (BioGRID) [PMID 25796446]; YWHAE (BioGRID) [PMID 20462248]; ZBTB1 (BioGRID) [PMID 24657165]; ZBTB18 (IntAct) [PMID 35800763]; ZBTB24 (IntAct/BioGRID) [PMID 26871637]; ZC3H18 (BioGRID) [PMID 29298432]; ZFP36L2 (BioGRID) [PMID 29449217]; ZFP64 (IntAct/BioGRID) [PMID 26871637].
RBM10 interacts with ZNF275 (IntAct/BioGRID) [PMID 32296183]; ZNF317 (IntAct/BioGRID) [PMID 32296183]; ZNF408 (IntAct/BioGRID) [PMID 32296183]; ZNF473 (IntAct/BioGRID) [PMID 26871637]; ZNF526 (IntAct/BioGRID) [PMID 32296183]; ZRANB1 (BioGRID) [PMID 35944360].